Signature: Endometrial_Ferguson06_11genes
Species: Homo sapiens
Database: GeneSigDB
Description: Table 2b: (Higher probe set) Genes differentially expressed in endometrial cancers from African? American and Caucasian women a Affymetrix probe set identifier. b Genes expressed at a lower level in tumors from African? American women compared to those from Caucasian women. c Genes expressed at a higher level in tumors from African? American women compared to those from Caucasian women.
Tissue: Endometrial
Study organism: Human
Platform: affy_U133A
Source paper: PMID 16380157, Table2b1

Genes (11):
- AAK1 (AP2 associated kinase 1)
- GUCA1A (guanylate cyclase activator 1A)
- MC3R (melanocortin 3 receptor)
- OR12D2 (olfactory receptor family 12 subfamily D member 2)
- PLN (phospholamban)
- PSPH (phosphoserine phosphatase)
- REL (REL proto-oncogene, NF-kB subunit)
- SOS1 (SOS Ras/Rac guanine nucleotide exchange factor 1)
- SPTLC2 (serine palmitoyltransferase long chain base subunit 2)
- ST6GAL1 (ST6 beta-galactoside alpha-2,6-sialyltransferase 1)
- SUPV3L1 (Suv3 like RNA helicase)
